Organism: Homo sapiens
Source: DisGeNET, all sources
Class: Disease or Syndrome

Score below 0.1, mostly text-mined (38):
- GPT2 (glutamic--pyruvic transaminase 2)
- HSPD1 (heat shock protein family D (Hsp60) member 1)
- IL10 (interleukin 10)
- THAS (thoracoabdominal syndrome)
- TLR2 (toll like receptor 2)
- TLR9 (toll like receptor 9)
- CISH (cytokine inducible SH2 containing protein)
- CTLA4 (cytotoxic T-lymphocyte associated protein 4)
- EDN1 (endothelin 1)
- FOXC2 (forkhead box C2)
- FLT4 (fms related receptor tyrosine kinase 4)
- HGF (hepatocyte growth factor)
- IGHG3 (immunoglobulin heavy constant gamma 3 (G3m marker))
- IL3 (interleukin 3)
- MSMB (microseminoprotein beta)
- MST1 (macrophage stimulating 1)
- NARS1 (asparaginyl-tRNA synthetase 1)
- PRL (prolactin)
- PTEN (phosphatase and tensin homolog)
- PTPN6 (protein tyrosine phosphatase non-receptor type 6)
- SLA (Src like adaptor)
- SMS (spermine synthase)
- TGFB1 (transforming growth factor beta 1)
- TLR1 (toll like receptor 1)
- TLR4 (toll like receptor 4)
- TNFRSF1B (TNF receptor superfamily member 1B)
- TXN (thioredoxin)
- VEGFA (vascular endothelial growth factor A)
- NR0B2 (nuclear receptor subfamily 0 group B member 2)
- HERPUD1 (homocysteine inducible ER protein with ubiquitin like domain 1)
- NBEAL2 (neurobeachin like 2)
- HSPA14 (heat shock protein family A (Hsp70) member 14)
- NARS2 (asparaginyl-tRNA synthetase 2, mitochondrial)
- TMPRSS13 (transmembrane serine protease 13)
- LMLN (leishmanolysin like peptidase)
- GGTLC1 (gamma-glutamyltransferase light chain 1)
- RBM33 (RNA binding motif protein 33)
- LOC102724197 (inactive glutathione hydrolase 2)

Disease: Filarial Elephantiases
UMLS: C0013884
